Organism: Macaca mulatta
Source: Gene Ontology annotations
Aspect: biological process
Evidence codes: IBA biological aspect of ancestor; IEA electronic annotation

Genes annotated directly (3):
- SLC30A5 (solute carrier family 30 member 5): involved in, IBA; IEA
- SLC30A6 (solute carrier family 30 member 6): involved in, IEA
- SLC30A7 (solute carrier family 30 member 7): involved in, IBA; IEA

GO term: zinc ion import into Golgi lumen
The directed import of zinc(2+) from the cytosol across the Golgi membrane into the Golgi lumen.
Identifier: GO:1904257
Synonyms: cytosol to Golgi apparatus zinc transport; zinc II ion import across Golgi membrane; zinc ion import across Golgi membrane; zinc ion import into Golgi apparatus; zinc(2+) import across Golgi membrane
Parent terms: is a zinc ion import into organelle; is a cytosol to Golgi apparatus transport
